# L-arginine transmembrane transporter activity

Organism: Macaca mulatta
Source: Gene Ontology annotations
Aspect: molecular function
Evidence codes: IBA biological aspect of ancestor; IEA electronic annotation

Enables the transfer of L-arginine from one side of a membrane to the other.

Genes annotated directly (6):
- SLC7A1 (solute carrier family 7 member 1): enables, IBA; IEA
- TMEM44 (transmembrane protein 44): enables, IBA
- SLC66A1L (solute carrier family 66 member 1 like): enables, IBA
- SLC7A6 (solute carrier family 7 member 6): enables, IBA; IEA
- SLC7A2 (solute carrier family 7 member 2): enables, IEA; IBA
- SLC66A1 (solute carrier family 66 member 1): enables, IBA; IEA

Genes annotated directly: enables, IEA (6):
SLC22A2 SLC25A2 SLC38A4 SLC38A9 SLC47A1 SLC7A3

Further genes annotated to more specific terms (1):
- SLC25A29 (solute carrier family 25 member 29)

Identifier: GO:0061459
Synonyms: arginine transmembrane transporter activity; L-arginine transporter activity
Parent terms: is a basic amino acid transmembrane transporter activity; is a L-amino acid transmembrane transporter activity
Child terms with annotated genes: high-affinity L-arginine transmembrane transporter activity (1); L-lysine:L-arginine antiporter activity (1)
